# MRPL3P1

Organism: Homo sapiens
Source: miEAA, NPInter mature

microRNAs (6):
hsa-miR-193b-3p, hsa-miR-205-5p, hsa-miR-3529-5p, hsa-miR-379-3p, hsa-miR-485-3p, hsa-miR-613
